Organism: Candida albicans SC5314
Source: Candida Genome Database phenotype annotations

Genes whose perturbation gives this phenotype (1):
- ADH1 (Adh1p): null, homozygous diploid, classical genetics, strain CBS562; consumes arginine at a faster rate than wild type PMID:40840579

Phenotype: nutrient utilization: increased
The ability to utilize specified substances as nutrients.
